TM9SF1 (Homo sapiens): relations recorded in curated interaction databases

TM9SF1 interacts with ADGRE5 (BioGRID) [PMID 33961781]; AP2A1 (HPRD) [PMID 12364336]; ATP1B1 (BioGRID) [PMID 33961781]; ATP6V1A (IntAct) [PMID 21674799]; ATP6V1B1 (BioGRID) [PMID 21674799]; C5AR1 (BioGRID) [PMID 33961781]; CHMP4B (BioGRID) [PMID 26496610]; CLEC2D (IntAct/BioGRID) [PMID 28514442, 33961781]; CXCR2 (HPRD) [PMID 15004234]; DUOXA2 (BioGRID) [PMID 33961781]; ESR2 (BioGRID) [PMID 29509190]; FZD7 (BioGRID) [PMID 33961781]; GPM6B (BioGRID) [PMID 33961781]; GPR182 (BioGRID) [PMID 33961781]; GPR45 (BioGRID) [PMID 33961781]; GPR55 (BioGRID) [PMID 33961781]; HNF4A (BIND) [PMID 14988562]; ICAM2 (BioGRID) [PMID 33961781]; LMBR1L (BioGRID) [PMID 31073040]; LMNA (BioGRID) [PMID 32344865]; LPAR1 (BioGRID) [PMID 33961781]; MFSD4A (BioGRID) [PMID 33961781]; MME (IntAct/BioGRID) [PMID 17342744]; MTNR1A (IntAct/BioGRID) [PMID 26514267]; MYO5B (HPRD) [PMID 11495908].
TM9SF1 interacts with OPRL1 (BioGRID) [PMID 33961781]; P2RX7 (IntAct/BioGRID) [PMID 21988832]; P2RY8 (BioGRID) [PMID 33961781]; PLD3 (BioGRID) [PMID 35007762]; PLD4 (BioGRID) [PMID 35007762]; PLEKHA4 (BioGRID) [PMID 31091453]; POMK (IntAct/BioGRID) [PMID 32707033]; PTAFR (BioGRID) [PMID 33961781]; RAB11A (HPRD) [PMID 15304524]; RAB11B (HPRD) [PMID 11495908]; RAB11FIP4 (HPRD) [PMID 12470645]; RAB25 (HPRD) [PMID 11495908]; REPS1 (HPRD) [PMID 12364336]; RIGI (BioGRID) [PMID 32513696]; RNASEH1 (IntAct/BioGRID) [PMID 21988832]; RTN3 (BioGRID) [PMID 33961781]; RTN4 (BioGRID) [PMID 33961781]; S1PR1 (BioGRID) [PMID 33961781]; S1PR4 (BioGRID) [PMID 33961781]; SLC1A1 (BioGRID) [PMID 33961781]; SLC6A5 (BioGRID) [PMID 33961781]; SRPRB (BioGRID) [PMID 33961781]; TCOF1 (IntAct/BioGRID) [PMID 21988832]; TGOLN2 (BioGRID) [PMID 35696571]; TMPRSS4 (BioGRID) [PMID 34709727].
TM9SF1 interacts with TNFSF14 (BioGRID) [PMID 33961781]; TRIM67 (BioGRID) [PMID 36215168]; TSPAN15 (BioGRID) [PMID 33961781]; UPK2 (BioGRID) [PMID 33961781]; VIPR1 (BioGRID) [PMID 33961781]; YWHAG (HPRD) [PMID 15324660].